# microspike

Organism: Homo sapiens
Source: miEAA, miRPathDB GO Cellular component mature

microRNAs (1):
- hsa-miR-184
